Organism: Homo sapiens
Source: Gene Ontology annotations
Aspect: biological process
Evidence codes: IEA electronic annotation; IMP mutant phenotype; TAS traceable author statement

Genes annotated directly (2):
- ANLN (anillin, actin binding protein): involved in, TAS PMID:10931866
- SEPTIN12 (septin 12): involved in, IMP PMID:28346465; IEA

GO term: septin ring assembly
The aggregation, arrangement and bonding together of septins and associated proteins to form an organized structure resembling a ring at the cell cortex.
Identifier: GO:0000921
Parent terms: is a septin ring organization; is a protein-containing complex assembly; is a membraneless organelle assembly
